Gonadal dysgenesis
Homo sapiens, Enrichr library Rare Diseases AutoRIF Gene Lists

Set type: genes associated with a disease
Resource: https://amp.pharm.mssm.edu/geneshot/

Genes (104):
- ACD (ACD shelterin complex subunit and telomerase recruitment factor)
- ACE (angiotensin I converting enzyme)
- AFP (alpha fetoprotein)
- AMH (anti-Mullerian hormone)
- ATRX (ATRX chromatin remodeler)
- BAD (BCL2 associated agonist of cell death)
- BCR (BCR activator of RhoGEF and GTPase)
- BMP15 (bone morphogenetic protein 15)
- C3 (complement C3)
- C5 (complement C5)
- CD4 (CD4 molecule)
- CHAT (choline O-acetyltransferase)
- CLPP (caseinolytic mitochondrial matrix peptidase proteolytic subunit)
- CYP11A1 (cytochrome P450 family 11 subfamily A member 1)
- CYP17A1 (cytochrome P450 family 17 subfamily A member 1)
- CYP19A1 (cytochrome P450 family 19 subfamily A member 1)
- DBP (D-box binding PAR bZIP transcription factor)
- DHH (desert hedgehog signaling molecule)
- DMD (dystrophin)
- DMRT1 (doublesex and mab-3 related transcription factor 1)
- FAS (Fas cell surface death receptor)
- FGF9 (fibroblast growth factor 9)
- FGFR2 (fibroblast growth factor receptor 2)
- FGFR3 (fibroblast growth factor receptor 3)
- FH (fumarate hydratase)
- FMR1 (fragile X messenger ribonucleoprotein 1)
- FOXL2 (forkhead box L2)
- FSHR (follicle stimulating hormone receptor)
- GAL (galanin and GMAP prepropeptide)
- GATA4 (GATA binding protein 4)
- GHR (growth hormone receptor)
- GHRH (growth hormone releasing hormone)
- GLI3 (GLI family zinc finger 3)
- HARS2 (histidyl-tRNA synthetase 2, mitochondrial)
- HBA1 (hemoglobin subunit alpha 1)
- HLA-A (major histocompatibility complex, class I, A)
- HLA-B (major histocompatibility complex, class I, B)
- HP (haptoglobin)
- HSD17B3 (hydroxysteroid 17-beta dehydrogenase 3)
- HSD17B4 (hydroxysteroid 17-beta dehydrogenase 4)
- IGF1 (insulin like growth factor 1)
- IGFBP3 (insulin like growth factor binding protein 3)
- IGHD (immunoglobulin heavy constant delta)
- INSL3 (insulin like 3)
- KIT (KIT proto-oncogene, receptor tyrosine kinase)
- LARS2 (leucyl-tRNA synthetase 2, mitochondrial)
- MAL (mal, T cell differentiation protein (MAL blood group))
- MAP3K1 (mitogen-activated protein kinase kinase kinase 1)
- MARCO (macrophage receptor with collagenous structure)
- MECP2 (methyl-CpG binding protein 2)
- MOS (MOS proto-oncogene, serine/threonine kinase)
- MTHFR (methylenetetrahydrofolate reductase)
- NAPB (NSF attachment protein beta)
- NES (nestin)
- NF1 (neurofibromin 1)
- NR0B1 (nuclear receptor subfamily 0 group B member 1)
- NR5A1 (nuclear receptor subfamily 5 group A member 1)
- PAH (phenylalanine hydroxylase)
- PALM (paralemmin)
- PGD (phosphogluconate dehydrogenase)
- PIP (prolactin induced protein)
- POLE (DNA polymerase epsilon, catalytic subunit)
- POLL (DNA polymerase lambda)
- POMC (proopiomelanocortin)
- POU5F1 (POU class 5 homeobox 1)
- PRKY (protein kinase Y-linked (pseudogene))
- PRL (prolactin)
- PTER (phosphotriesterase related)
- PTH (parathyroid hormone)
- PTPN11 (protein tyrosine phosphatase non-receptor type 11)
- PTS (6-pyruvoyltetrahydropterin synthase)
- REN (renin)
- RPS4X (ribosomal protein S4 X-linked)
- RSPO1 (R-spondin 1)
- SACS (sacsin molecular chaperone)
- SARS1 (seryl-tRNA synthetase 1)
- SF1 (splicing factor 1)
- SHBG (sex hormone binding globulin)
- SHOX (SHOX homeobox)
- SHOX2 (SHOX homeobox 2)
- SOX1 (SRY-box transcription factor 1)
- SOX10 (SRY-box transcription factor 10)
- SOX2 (SRY-box transcription factor 2)
- SOX9 (SRY-box transcription factor 9)
- SRD5A2 (steroid 5 alpha-reductase 2)
- SRI (sorcin)
- SRY (sex determining region Y)
- STAR (steroidogenic acute regulatory protein)
- STS (steroid sulfatase)
- TCF3 (transcription factor 3)
- TES (testin LIM domain protein)
- TG (thyroglobulin)
- TLE5 (TLE family member 5, transcriptional modulator)
- TNF (tumor necrosis factor)
- TP53 (tumor protein p53)
- TPO (thyroid peroxidase)
- TRH (thyrotropin releasing hormone)
- TSPY1 (testis specific protein Y-linked 1)
- TWNK (twinkle mtDNA helicase)
- TYR (tyrosinase)
- VWF (von Willebrand factor)
- WNT4 (Wnt family member 4)
- WT1 (WT1 transcription factor)
- ZFY (zinc finger protein Y-linked)
